Organism: Homo sapiens
Source: CellMarker 2.0
Tissue: Esophagus
Condition: normal

Marker genes (2):
- APOE (apolipoprotein E): experiment (PMID 31892341)
- ITGAM (integrin subunit alpha M): experiment (PMID 32291396)

Cell type: Macrophage, Esophagus
Cell Ontology: CL:0000235
Papers: scRNA-seq assessment of the human lung, spleen, and esophagus tissue stability after cold preservation. Genome biology 2020 (PMID 31892341) | Prognostic value of macrophage polarization markers in epithelial neoplasms and melanoma. A systematic review and meta-analysis. Modern pathology : an official journal of the United States and Canadian Academy 2020 (PMID 32291396)
